# NAD binding

Organism: Xenopus laevis
Source: Gene Ontology annotations
Aspect: molecular function
Evidence codes: IEA electronic annotation; ISS sequence or structural similarity

Binding to nicotinamide adenine dinucleotide, a coenzyme involved in many redox and biosynthetic reactions; binding may be to either the oxidized form, NAD+, or the reduced form, NADH.

Genes annotated directly (3):
- ctbp1.L (C-terminal binding protein 1 L homeolog): enables, IEA; ISS
- ahcy.S (adenosylhomocysteinase S homeolog): enables, ISS
- ahcy.L (adenosylhomocysteinase L homeolog): enables, ISS

Genes annotated directly: enables, IEA (37):
aox3.L, ctbp1.S, ctbp2.L, ctbp2l.L, ctbp2l.S, gapdh.L, gapdh.S, glyr1.L, glyr1.S, gpd1.L, gpd1l.L, grhpr.2.L, grhpr.L, hibadh.L, hibadh.S, idh1.L, idh1.S, idh2.L, idh2.S, idh3a.L, idh3a.S, idh3b.S, idh3g.S, me1.L, me2.L,
me2.S, me3.L, ndufs2.L, ndufs2.S, ndufv1.L, parp1.L, phgdh.L, phgdh.S, sirt4.L, ugdh.L, ugdh.S, ugdhl.L

Further genes annotated to more specific terms (18):
- cryl1.L (crystallin lambda 1 L homeolog)
- cryl1.S (crystallin lambda 1 S homeolog)
- ehhadh.S (enoyl-CoA, hydratase/3-hydroxyacyl CoA dehydrogenase S homeolog)
- hadh.L (hydroxyacyl-CoA dehydrogenase L homeolog)
- hadha.L (hydroxyacyl-CoA dehydrogenase trifunctional multienzyme complex subunit alpha L homeolog)
- hadha.S (hydroxyacyl-CoA dehydrogenase trifunctional multienzyme complex subunit alpha S homeolog)
- sirt1.L (sirtuin 1 L homeolog)
- sirt1.S (sirtuin 1 S homeolog)
- sirt2.S (sirtuin 2 S homeolog)
- sirt3.2.L (sirtuin (silent mating type information regulation 2 homolog) 3, gene 2 L homeolog)
- sirt3.S (sirtuin 3 S homeolog)
- sirt5.L (sirtuin 5 L homeolog)
- sirt5.S (sirtuin 5 S homeolog)
- sirt6.L (sirtuin 6 L homeolog)
- sirt6.S (sirtuin 6 S homeolog)
- sirt7.L (sirtuin 7 L homeolog)
- uxs1.L (UDP-glucuronate decarboxylase 1 L homeolog)
- uxs1.S (UDP-glucuronate decarboxylase 1 S homeolog)

Identifier: GO:0051287
Synonyms: nicotinamide adenine dinucleotide binding
Parent terms: is a adenyl nucleotide binding
Child terms with annotated genes: NAD+ binding (19)
